# T-tubule organization

Organism: Xenopus tropicalis
Source: Gene Ontology annotations
Aspect: biological process
Evidence codes: IBA biological aspect of ancestor

A process that is carried out at the cellular level that results in the assembly, arrangement of constituent parts, or disassembly of the T-tubule. A T-tubule is an invagination of the plasma membrane of a muscle cell that extends inward from the cell surface around each myofibril.

Genes annotated directly: involved in, IBA (4):
- dysf (dysferlin)
- dysfl (dysferlin like)
- LOC100487361 (myoferlin)
- myof (myoferlin, gene 1)

Identifier: GO:0033292
Synonyms: T-tubule organisation; transverse tubule organization
Parent terms: is a membrane organization; part of plasma membrane organization; part of muscle cell development
